Disease: intellectual developmental disorder, autosomal recessive 14
Species: Homo sapiens
Database: GenCC gene-disease validity submissions
Identifier: MONDO:0013528

Genes (1):
- TECR (trans-2,3-enoyl-CoA reductase): limited (autosomal recessive, Ambry Genetics); limited (autosomal recessive, Labcorp Genetics (formerly Invitae)) PMID:21212097 PMID:22419660; limited (autosomal recessive, PanelApp Australia) PMID:21212097
